ZBTB7C (zinc finger and BTB domain containing 7C)
Homo sapiens, ChEA3 tissue library, osteoblast

Content: genes co-expressed with the factor in samples of this tissue

Co-expressed genes (299):
SPP1, C3orf80, HLA-DRB5, HLA-DRB1, HLA-DRB7, LCNL1, MXRA5Y, ANO5, ITPR3, CTD-2287O16.1, CD74, GAS7, RP11-309L24.4, RBM22P3, KLKB1, SPRR2D, RPS23P8, RP1-200G19.1, HLA-DRB8, GJB2, AC255093.2, RP11-703I16.3, NBEAP3, CCN6, RP11-927P21.4,
RP11-536C10.19, ILDR2, NAGLU, TNFSF18, IBSP, AQP1, MED15P1, DCDC2, RPL36AP6, RP11-34P13.15, FERD3L, LLNLF-173C4.1, SLC22A15, PLA2G5, AC114755.4, MED15P6, SLC49A3, MAST2, GLB1L2, DNM1P33, AL589743.1, FRG1GP, DMRTA2, GBA1LP, ENPP5,
SUMO2P1, CLBA1, NF1P4, RAI2, MT-ATP6, FRMD7, MCOLN3, HLA-DRA, RP11-443P15.2, RP11-96J15.2, RP11-75L1.2, LRRC37A13P, EEIG1, MED15P7, FLVCR2, KAAG1, MT-ND6, MTRNR2L2, ANKRD30BP1, COL10A1, XAF1, CCDC154, INA, GBA1, RP11-803A13.1,
IRX3, RP13-104F24.3, LONRF2P2, RP11-536C10.10, HCN3, CDK20, MTRNR2L4, CPNE7, HLA-DPA1, CH17-5A7.1, RP11-34P13.16, FAM157A, CH507-42P11.8, DUXAP8, PRCD, NPPA, GRAMD4P6, RP11-321E2.13, GALNT16, NF1P6, CYP4F35P, RP11-92C4.4, CYCSP27, RBPJP5, RP5-1168A5.1,
PCSK1N, APOL1, ULK3, UPP1, HSPA12A, TRIM54, FRG1DP, CTSD, SIRT7, SNX18P26, CEMP1, TPP1, IQCJ, FBXW10B, OOEP, CATSPERQ, HKDC1, DUXAP9, RFPL4AP3, CTLA4, NPIPA1, ZNF365, RPL21P6, SH3TC1, PLBD2,
TTC21A, PROS1, MT-CO3, RP11-206L10.2, BMP8B, NDST2, SEPHS2, CELSR1, DASS-397D15.5, AC136352.3, SPAG17, CTD-2350C19.5, UNC5B, RP11-1212A22.4, RENBP, VCAM1, GS1-393G12.13, PLXNA1, MYO1D, RPSAP28, SYNE4, SCPEP1, MYL5, CTNS, TAMALIN,
DDX43, SLC38A7, VAC14, IL16, RP11-440K22.1, CLCN7, AC008810.1, AL135745.1, HEXA, AC009060.2, LAT, ACCS, CELF6, RP1-241P17.4, DNASE2, RP11-757O6.6, ACAD8, RBPJP7, AC144568.4, AC024937.4, GALNS, RP11-429H5.1, RPLP0P11, GPNMB, RP11-496I2.5,
CNOT7P1, OR7E104P, RP11-182J1.11, RP11-589B3.7, RP11-666A1.4, CDK3, EGR2, FRMD5, HEXB, F2RL1, CTAGE4, RASA1, RP11-366M4.15, RFX8, KCP, NOXO1, CXADRP2, LAMP1, P2RX6, RHOT1P1, ABCB8, KCNS1, AC104076.2, DUX4L28, SUMO1P1,
VEGFB, FLYWCH1, CRYM, HECTD3, HLA-DRB3, RP11-295K3.1, RPS15AP25, AP000859.4, RP11-291L22.9, ARHGAP27, VARS2, AC138969.4, AP5Z1, SPATA9, SPTBN5, ACOT1, MT-ND5, RP11-798K23.5, POMT2, FAM124A, LAMP2, RHOXF1P3, CYP4V2, FAM231D, PIP,
TMEM150A, PABPC1L, CIMAP3, SMKR1, EGFLAM, BACE2, AL355480.4, MT-ND3, AC016582.2, QRICH2, COL15A1, AFF2, MT-ATP8, RP11-21C4.4, IGSF8, VDR, CES5AP1, GLB1L3, GOLM1, AC092569.2, NBR2, DRICH1, KRTAP5-9, TNFSF4, RHBDF1,
ARVCF, MICALL2, NF1P10, PTGDS, MMP11, CCDC158, AC007064.25, CYCSP42, FABP5P11, RP13-104F24.1, AC145212.2, PKD1P1, HRK, GTPBP2, ASLP1, SLC20A1, AC145212.1, FYN, RP11-325P15.1, TMEM255B, RP11-927P21.5, RP11-495P10.9, RPLP0P2, SLC31A2, MLPH,
ITGB5, MFSD1, IDUA, ALOX12, RABL2B, LRP3, MT-ND4L, LINC00328-2P, SAMD4B, GGCX, RNH1, CTSK, BMP8A, SEC61A2, TEKT4, CCDC191, NINJ2, HSPA9, RP11-305L7.5, AC090453.1, LIME1, GDF15, AP000349.1, AP000349.2
